# RP11-646I6.5

Organism: Homo sapiens
Source: miEAA, NPInter mature

microRNAs (7):
- hsa-miR-144-3p
- hsa-miR-299-3p
- hsa-miR-361-3p
- hsa-miR-491-3p
- hsa-miR-582-3p
- hsa-miR-613
- hsa-miR-7-2-3p
